Organism: Homo sapiens
Source: miEAA, GO Annotations mature

microRNAs (1):
hsa-miR-103a-3p

microRNA set: intracellular glucose homeostasis (GO:0001678)
